NAIF1 (nuclear apoptosis inducing factor 1)
Homo sapiens, ChEA3 tissue library, liver

Content: genes co-expressed with the factor in samples of this tissue

Co-expressed genes (300):
DDX49, AARS2, MAF1, COMMD5, TMEM250, TIGD5, RBM42, TRMT61A, FBXL18, TONSL, PUF60, FARSA, ZNF574, PTGES2, SART1, ADRM1, NCKIPSD, PSMD4, C19orf47, ABHD8, KLHDC3, FBXW5, EHMT2, ALDH16A1, MVB12A,
TTLL12, TBL3, ZNF696, TRIM65, DHX30, GAS2L1, HGH1, GPAA1, ZNF687, RFXANK, HSF1, NELFB, C1orf35, SSNA1, IRAK1, SF3B4, MRM1, GTF3C5, TRAF2, BOP1, DDX54, DOHH, IP6K1, METTL13, NELFE,
TMEM115, BRAT1, TRABD, EGLN2, ZNF668, STX10, NOC2L, MAST1, ASB16, TMEM201, GMEB2, SLC52A2, INTS5, ASB6, AIP, IDH3G, SLX9, GRWD1, YDJC, EXOSC4, CCDC22, ESS2, AP5Z1, POLD1, RP3-340B19.5,
ZNF672, NFKBIL1, CCDC124, NR1H2, INTS1, DPM3, GTPBP3, ZNF526, SLC39A3, PFDN2, C8orf33, DHX16, UBL7, COX8A, BORCS8-MEF2B, HPCAL1, APEX2, PDAP1, NAA10, ZNF777, GNB1L, TNIP2, APC2, MAD1L1, TEDC2,
CIZ1, SAC3D1, GLMP, ASCC2, ABCD1, TMEM79, LRFN3, NUDT1, SURF2, CLN6, NDOR1, REXO4, NSUN5, TRIM16L, NCLN, ZBTB7B, TPRA1, E4F1, DDX41, TUBGCP2, CORO1B, RPL8, URM1, HGS, NUP62,
DVL1, UBA52, SPSB2, RECQL4, ZNF282, THEM6, RRP1, YIPF3, RPUSD2, BRMS1, WDR4, SCRIB, TUBG1, ERI3, ZNF408, NOC4L, VPS18, LAGE3, RRP9, RRS1, ADCK5, MCRS1, NCDN, OXLD1, TMUB1,
PPP1R16A, C19orf25, PYCR3, TRIM16, B3GAT3, CDPF1, FPGS, ZNF213, POLD2, PIGT, BRF1, SLC2A6, FLYWCH2, EIF3G, THAP7, GJD3, PSMG3, VPS72, SLC35A4, CYC1, SNX15, CENPB, USP5, RNASEH2A, ABCB9,
ABCF1, MZT2A, BORCS6, POMGNT2, LONP1, ZMYND19, FLAD1, ATP13A1, APBA3, ACBD6, WDR55, TSSK6, GRN, ZFPL1, CEP131, FTSJ3, CDC25B, SCAMP3, NAA80, MED29, DHX37, SHARPIN, XRCC3, MRPS18A, MED16,
FASTK, NDUFB7, CH507-9B2.5, BYSL, DPH2, ATAD3A, PTRH1, SCNM1, FAM222A, WDR18, PYGO2, HCFC1, ZFP41, PRICKLE3, RUVBL1, USP19, ADISSP, YJU2, DHX34, IDH3B, FRMD8, KATNB1, UNKL, PGLS, IRF2BP1,
CCDC97, ENTREP3, TAF6, TWF2, GPR137, SGTA, THRA, ANKRD54, CACTIN, RPUSD1, LMNA, MLST8, DNAAF5, STRN4, C1orf159, TSSK5P, ATG9A, FRS3, ZNF628, BRPF1, ZNF598, ZNHIT2, IPO4, PFKL, CCDC137,
AFG2B, PPM1G, DDA1, PSMD3, TYSND1, VARS1, IGSF8, CCDC71, ALG12, TUSC2, PLEC, MED22, HPS6, CCT3, TRMT2A, ZNF296, KIF18B, ZNF74, ANKRD16, ATRIP, ORAI1, BABAM1, CHLSN, SACK1H, NDUFS6,
MON1A, AMDHD2, RHBDD3, CDC42EP4, CCDC61, TOR4A, STIP1, DNPH1, RALY, SCAF1, TSR3, SNX8, FAM3A, RP11-514P8.6, AJM1, ZDHHC24, PGP, FNDC10, AP1B1, SAP130, MRPL10, GLI4, HARS1, DUS3L, NHP2
